Transcription factor: CBX8 (chromobox 8)
Organism: Homo sapiens
Source: TFLink, small- and large-scale evidence

Targets (2861):
A2M, ABCA3, ABCA4, ABCB1, ABCC11, ABCC12, ABCC2, ABCC5, ABCC9, ABCD3, ABCG1, ABHD12B, ABHD17C, ABHD3, ABI3BP, ABL2, ABLIM1, ABR, ABT1, ACACB, ACADL, ACADS, ACAN, ACOT12, ACOXL,
ACP3, ACP6, ACP7, ACSBG1, ACSS1, ACTN2, ACTR3C, ACVR1B, ACY1, ADA, ADAM22, ADAM23, ADAMTS12, ADAMTS19, ADAMTS2, ADAP2, ADARB2, ADCK2, ADCK5, ADCY6, ADCY9, ADCYAP1, ADD2, ADGRB2, ADGRB3,
ADGRD1, ADGRE3, ADGRE5, ADGRF3, ADGRG1, ADGRL3, ADGRV1, ADHFE1, ADK, ADM, ADRA1A, AFAP1, AFAP1L1, AFG2A, AGA, AGAP2, AGFG2, AGGF1, AGPAT1, AGPAT3, AGPAT5, AGR2, AGRN, AHCYL2, AIP,
AIRE, AIRIM, AK1, AKAP1, AKAP12, AKAP5, AKAP7, AKNAD1, AKT2, AKT3, ALDH3A2, ALDH3B2, ALDH5A1, ALDH7A1, ALKBH7, ALOX5AP, ALPL, AMBRA1, AMPD1, AMPD3, AMY2B, ANGPTL1, ANGPTL2, ANK2, ANK3,
ANKDD1A, ANKFY1, ANKRA2, ANKRD11, ANKRD24, ANKRD28, ANKRD29, ANKRD31, ANKRD42, ANKRD45, ANKRD49, ANKRD50, ANKRD53, ANKRD54, ANKRD6, ANKRD60, ANKRD7, ANKS1B, ANKUB1, ANO1, ANPEP, ANXA13, ANXA2, ANXA3, ANXA4,
AOPEP, AP1M2, AP2S1, AP3B1, AP3M1, AP3S2, APC, APEX1, APOH, APRT, AR, ARAP1, ARAP3, ARF3, ARF4, ARF6, ARFGEF3, ARHGAP1, ARHGAP11B, ARHGAP22, ARHGAP25, ARHGAP29, ARHGEF1, ARHGEF16, ARHGEF28,
ARHGEF7, ARID1A, ARID1B, ARID5B, ARL8B, ARMC2, ARMC8, ARMC9, ARMCX4, ARMH1, ARMH3, ARPC2, ARPP21, ART3, ARVCF, ARX, ASAP1, ASB14, ASB15, ASCL3, ASF1A, ASNS, ASPA, ASRGL1, ASS1,
ASXL3, ATAD2B, ATCAY, ATF3, ATL1, ATOH8, ATP10D, ATP11C, ATP1A1, ATP1A2, ATP1A3, ATP1A4, ATP1B1, ATP2B2, ATP2B4, ATP2C1, ATP5F1A, ATP5F1B, ATP5PB, ATP5PO, ATP6V1B1, ATP6V1E1, ATP6V1F, ATP6V1G1, ATP6V1G2,
ATP6V1G2-DDX39B, ATP8A2, ATP8B4, ATP9A, ATXN1, ATXN10, ATXN7L2, AUTS2, AVEN, AVPR1B, AXL, AZIN2, B3GALT5, B4GALNT3, B4GALNT4, B9D1, BACE1, BACH1, BAMBI, BARHL1, BARX1, BCAR1, BCAR3, BCAS3, BCL11A,
BCL2, BCL2L13, BCL6, BCO1, BCR, BEND6, BEND7, BHLHE41, BHMT, BICDL1, BIRC3, BLCAP, BLK, BLOC1S6, BMAL1, BMERB1, BMI1, BMP3, BMPR1B, BNC1, BNIP3L, BNIP5, BOK, BPI, BPIFA1,
BPTF, BRCA1, BRD8, BRINP3, BRMS1L, BRPF3, BRSK2, BTBD2, BTBD9, BTF3L4, BTLA, BTNL9, BTRC, BZW2, C10orf105, C13orf42, C14orf119, C14orf39, C16orf46, C16orf89, C19orf12, C1orf105, C1orf141, C1orf185, C1orf198,
C1orf21, C1QL1, C1QTNF1, C1QTNF2, C1QTNF9, C1QTNF9B, C1R, C1S, C2, C20orf204, C22orf39, C2CD2L, C2CD3, C2orf15, C2orf42, C3orf22, C3orf36, C5, C5orf15, C6orf132, C6orf141, C6orf15, C6orf62, C7, C9orf57,
CA13, CA3, CA6, CAAP1, CAB39, CAB39L, CABLES1, CABP1, CACHD1, CACNA1A, CACNA1D, CACNA2D4, CACNB2, CACNB4, CALCOCO2, CALD1, CALM1, CALM2, CALM3, CAMK4, CAMKV, CAMSAP3, CAPN8, CAPRIN2, CARD14,
CARMIL2, CARNMT1, CASP6, CASP7, CAST, CASTOR1, CASZ1, CATSPERD, CATSPERE, CAV1, CAVIN3, CBFA2T2, CBFA2T3, CBFB, CBR3, CBX2, CBX5, CBX8, CCDC102A, CCDC107, CCDC127, CCDC13, CCDC134, CCDC137, CCDC159,
CCDC171, CCDC186, CCDC190, CCDC30, CCDC51, CCDC63, CCDC66, CCDC69, CCDC7, CCDC73, CCDC83, CCDC89, CCDC90B, CCDC91, CCK, CCKAR, CCKBR, CCN5, CCN6, CCNA1, CCNB1, CCNC, CCND1, CCNI2, CCNJL,
CCNO, CCR3, CCR5, CCR6, CCT6B, CCT8L2, CD160, CD163, CD163L1, CD180, CD300LF, CD300LG, CD320, CD34, CD40, CD44, CD58, CD63, CD72, CD81, CD86, CDC20B, CDC25B, CDC42BPA, CDC42EP2,
CDC7, CDCA3, CDCA7, CDCA7L, CDH11, CDH23, CDH26, CDH3, CDH5, CDH6, CDK1, CDK13, CDK18, CDK2AP2, CDK4, CDK6, CDK9, CDKL2, CDKN1A, CDKN2A, CDKN2C, CECR2, CELF2, CELF3, CELF5,
CELSR1, CENPU, CEP112, CEP120, CEP350, CEP41, CEP70, CEP85, CEP95, CERCAM, CERS5, CES4A, CES5A, CFAP221, CFAP418, CFAP43, CFAP61, CFAP73, CFAP74, CFAP91, CFAP96, CFAP97, CFAP97D1, CFAP97D2, CFTR,
CGB7, CGNL1, CHD7, CHD9, CHGA, CHGB, CHN1, CHN2, CHPF2, CHRD, CHRM5, CHRNA1, CHRNA9, CHRNB2, CHST1, CHST10, CHST12, CHST4, CHST5, CHTOP, CHUK, CIB4, CIBAR1, CIC, CIDEC,
CIITA, CILP, CIMIP2C, CIMIP7, CIROZ, CKAP4, CKS1B, CLCN2, CLDN25, CLDN5, CLEC16A, CLEC4D, CLIP2, CLK2, CLMB, CLMN, CLN6, CLN8, CLNS1A, CLPB, CLPS, CLRN1, CLSTN1, CLTC, CLTCL1,
CLUL1, CLVS2, CMC2, CMTM3, CMTM7, CNDP1, CNGB1, CNIH3, CNNM2, CNOT3, CNOT4, CNR1, CNRIP1, CNTD1, CNTN2, CNTNAP2, COASY, COBL, COIL, COL16A1, COL1A1, COL1A2, COL4A2, COL6A1, COL6A2,
COL9A1, COLEC12, COMMD10, COMMD2, COMMD4, COMT, COPG2, COPRS, COPS9, COPZ1, COQ6, COX7A2, COX7B, COXFA4L3, CP, CPA4, CPA5, CPE, CPEB1, CPED1, CPM, CPN1, CPSF4L, CPT1A, CPXM1,
CPZ, CRABP1, CRACD, CRBN, CREB5, CREBZF, CRELD1, CRIP2, CRIP3, CRISP1, CRYBG1, CRYBG3, CRYGN, CSE1L, CSF2RA, CSGALNACT1, CSRNP2, CSTF2T, CSTF3, CSTL1, CTHRC1, CTNNB1, CTR9, CTSB, CTSC,
CTSE, CTSV, CTTNBP2, CTTNBP2NL, CTU1, CTXND1, CUL1, CUX1, CX3CR1, CXCL16, CXCR4, CXXC4, CYB561D2, CYB5B, CYB5R1, CYFIP2, CYP19A1, CYP1A1, CYP24A1, CYP26B1, CYP27C1, CYP2E1, CYP2S1, CYRIB, CYTIP,
DAAM1, DAAM2, DAB2IP, DACH1, DACT1, DAP3, DAXX, DAZAP1, DAZAP2, DBN1, DBX1, DCAF5, DCAF7, DCDC2, DCLK1, DCPS, DDC, DDX1, DDX18, DDX19A, DDX20, DDX23, DDX3X, DDX4, DDX41,
DDX43, DEFB124, DEFB126, DENND11, DENND2B, DENND3, DENND4A, DENND5B, DENR, DEPDC1B, DEPDC5, DEUP1, DGCR2, DGCR8, DGKH, DGKI, DGKZ, DHPS, DHRS4L2, DHRS7B, DHRS9, DHX58, DIP2C, DIPK1A, DIPK1C,
DIXDC1, DKK3, DLC1, DLG2, DLG3, DLGAP1, DLGAP2, DLK1, DLK2, DLL1, DLX1, DLX2, DLX5, DLX6, DMAP1, DMD, DMGDH, DMPK, DMRTA2, DMTF1, DMXL1, DNAAF1, DNAAF19, DNAH12, DNAH17,
DNAH2, DNAH3, DNAH8, DNAI2, DNAI7, DNAJB12, DNAJB6, DNAJC22, DNAJC25-GNG10, DNAJC5G, DNASE1L3, DNM1, DNM3, DNMT1, DNPEP, DOCK7, DOHH, DOK4, DOK7, DPAGT1, DPEP1, DPEP2, DPF3, DPP7, DPT,
DPY19L4, DPYD, DPYS, DPYSL5, DRAM1, DRC11L, DRC7, DRGX, DRICH1, DROSHA, DSCAML1, DSE, DSG3, DST, DSTYK, DTL, DTNA, DTNB, DTNBP1, DUSP12, DUSP15, DUSP19, DUSP26, DUSP6, DUSP7,
DUSP8, DXO, DYNC1I2, DYNLT2, DYSF, DZANK1, DZIP1, E2F5, E2F6, EBF1, EBF4, EBI3, EBNA1BP2, ECE2, ECM1, EDN2, EEF1AKMT2, EEF1AKMT4, EEF1AKMT4-ECE2, EEPD1, EFCAB14, EFCAB3, EFCAB5, EFEMP1, EFEMP2,
EFHD2, EFR3B, EFTUD2, EGFLAM, EGLN1, EGLN3, EHD1, EHHADH, EIF2B4, EIF3J, EIF3L, EIF4E1B, EIF5B, ELAPOR1, ELF3, ELF5, ELFN1, ELK4, ELMOD2, ELN, ELOA, ELOA2, ELP6, ELSPBP1, EME1,
EMILIN1, EMILIN2, EML1, EML5, EML6, EMP1, EMP2, EMX1, EMX2, EN1, ENC1, ENDOG, ENDOV, ENG, ENGASE, ENOSF1, ENPP1, ENTPD1, ENTPD8, ENTREP1, ENTREP2, EOMES, EPB41L3, EPB41L4A, EPB42,
EPC2, EPHA1, EPHA3, EPHB1, EPHB3, EPSTI1, ERAL1, ERCC5, ERCC6, ERCC6L2, ERG, ERI3, ERICH1, ERICH6B, ERMN, ERN2, ESAM, ESR1, ESR2, ESRP1, ESRRA, ESRRG, ESYT3, ETFA, ETNPPL,
ETV3L, ETV5, EVX1, EVX2, EWSR1, EXD1, EXOC2, EXOC4, EXOC6B, EXPH5, EYA3, EZR, F11, F13A1, F3, FA2H, FAM107B, FAM120A2P, FAM120B, FAM131B, FAM149A, FAM151B, FAM161A, FAM163B, FAM167A,
FAM174B, FAM180B, FAM186A, FAM187A, FAM216B, FAM222B, FAM228B, FAM234B, FAM47E, FAM53C, FAM78A, FAM8A1, FANCC, FANCD2, FANCG, FANCI, FAR2, FASTKD1, FAT1, FBLIM1, FBXL2, FBXL20, FBXO15, FBXO16, FBXO28,
FBXO3, FBXO31, FBXO32, FBXO33, FBXO34, FBXO38, FBXW10, FBXW2, FBXW7, FCER2, FCHSD2, FCRL5, FDX2, FECH, FEM1B, FER1L5, FERMT1, FERMT2, FEZF1, FEZF2, FGD3, FGD5, FGD6, FGF14, FGF2,
FGF5, FGFR1, FGFR4, FGL2, FHAD1, FHL1, FHL2, FIG4, FILIP1, FJX1, FKBP9, FLNB, FLT3, FLT4, FLVCR2, FN1, FNDC3B, FNDC4, FOSL2, FOXA1, FOXB1, FOXD1, FOXD3, FOXG1, FOXI3,
FOXJ3, FOXN1, FOXN3, FOXN4, FOXO3, FOXP1, FOXP2, FOXP4, FOXRED2, FRAS1, FRMD4A, FRMD4B, FRMD5, FRMPD1, FRMPD2, FRMPD3, FRY, FST, FSTL3, FSTL4, FTCDNL1, FTO, FUBP3, FUNDC2, FYN,
FYRD1, FZD6, FZR1, GAA, GAB1, GAB2, GABBR2, GABRA5, GABRB1, GAGE13, GAL3ST3, GALM, GALNT1, GALNT15, GALNT16, GALNT5, GALNT6, GALT, GANC, GAPDH, GARNL3, GAS1, GAS2, GAS2L3, GASK1A,
GATA2, GATA3, GATA4, GATA6, GATAD2B, GATM, GBP1, GBP3, GC, GCA, GCH1, GCLM, GCNT2, GDAP1L1, GEM, GEMIN6, GET1, GFI1, GFOD1, GFY, GGN, GHRH, GIMAP6, GJA4, GJB2,
GJB6, GJD4, GLB1L2, GLB1L3, GLCE, GLIPR2, GLIS1, GLS, GLT8D2, GLUL, GMDS, GMEB1, GMNN, GMPR2, GNAI2, GNAL, GNAO1, GNAS, GNB1L, GNG11, GNG2, GNG7, GNGT2, GNL2, GNLY,
GOLGA2, GOLGA5, GOLGA8A, GOLM1, GON4L, GORAB, GOT2, GPATCH2L, GPATCH8, GPC3, GPC6, GPHN, GPM6B, GPNMB, GPR101, GPR171, GPR176, GPR31, GPR4, GPRC5B, GPRIN2, GPX8, GRAMD1C, GREB1, GREB1L,
GRHL2, GRIA3, GRINA, GRIP2, GRK1, GRM4, GRM8, GSAP, GSC, GSR, GSTK1, GTF3C5, GTPBP1, GULP1, GXYLT2, H1-7, H2AC18, H4C1, HACE1, HAS3, HAUS7, HBS1L, HDAC5, HDGFL3, HDHD5,
HECTD3, HECW1, HECW2, HELLS, HERC6, HES2, HESX1, HEXB, HEXIM1, HEY2, HHEX, HHIP, HIF1AN, HIPK1, HIRA, HIVEP3, HK3, HLA-A, HLA-B, HLA-DMA, HLA-DMB, HLCS, HLX, HM13, HMBOX1,
HMG20A, HMOX2, HNF1B, HNRNPA1, HNRNPH3, HNRNPR, HNRNPUL1, HOMER2, HOOK1, HOOK2, HOPX, HORMAD2, HOXA13, HOXA3, HOXA4, HOXA6, HOXA7, HOXA9, HOXB3, HOXB4, HOXB5, HOXB8, HOXC13, HOXC4, HOXC6,
HOXC9, HOXD10, HOXD11, HOXD12, HOXD13, HOXD3, HOXD8, HPCAL4, HPF1, HPGD, HPSE2, HRCT1, HRH1, HRK, HS6ST3, HSD17B11, HTR3A, HTR3C, HTR3D, HTR7, HTT, HUWE1, IDH1, IDO1, IDS,
IER2, IFFO2, IFRD1, IFT25, IFTAP, IGDCC4, IGF1R, IGF2BP3, IGFBP5, IGFL2, IGFLR1, IGKV1OR2-108, IGLJ3, IGLJ6, IGLL5, IGLV1-44, IGLV1-47, IGLV2-11, IGLV2-23, IGLV3-12, IGLV3-16, IGLV3-21, IGLV3-25, IGLV7-43, IGSF3,
IKBKE, IKZF3, IKZF4, IL15RA, IL17D, IL17F, IL17RD, IL1R2, IL21R, IL36G, IL5, IL5RA, IL6R, ILDR2, ILKAP, INAVA, ING3, INO80, INO80C, INTS10, INTS7, INTS9, INTU, IPCEF1, IPO8,
IQCB1, IQGAP1, IQSEC3, IRAG2, IRAK1BP1, IRAK3, IREB2, IRF5, ISG20, ISL2, ITGA1, ITGA2B, ITGA5, ITGAD, ITGB2, ITGB5, ITGB8, ITIH2, ITIH5, ITPK1, ITPR3, ITSN1, JAG1, JAM2, JAML,
JAZF1, JCAD, JCHAIN, JPH2, JUP, KAAG1, KANK1, KANSL1L, KATNAL2, KATNB1, KAZALD1, KAZN, KBTBD11, KCNB1, KCNG3, KCNJ10, KCNK4, KCNMB1, KCNN2, KCNN3, KCNQ5, KCNT1, KCTD1, KCTD10, KCTD17,
KCTD19, KCTD3, KDM5A, KDM7A, KDSR, KHK, KIAA2012, KIF13A, KIF17, KIF18A, KIF1A, KIF25, KIF26B, KIFC3, KIR2DL4, KIRREL2, KITLG, KLF14, KLF15, KLF17, KLF4, KLF7, KLHDC10, KLHL2, KLHL21,
KLHL3, KLHL35, KLK2, KLK4, KLK6, KLRD1, KMO, KMT5A, KMT5B, KMT5C, KNTC1, KREMEN1, KRT34, KRTAP1-5, KRTAP10-3, KRTAP10-7, KRTAP2-1, KRTAP2-3, KRTAP2-4, KRTAP5-4, L3MBTL4, LACTB2, LAIR1, LAIR2, LAMA1,
LAMA3, LAMB4, LAMC3, LAX1, LCK, LDHAL6B, LDLRAD1, LDLRAD4, LECT2, LEF1, LEMD1, LENG8, LEPR, LGALS2, LGALS3BP, LGI1, LGI3, LGR5, LHX1, LHX2, LHX6, LHX8, LHX9, LIFR, LIG3,
LILRA6, LIMS2, LIN28B, LIN7B, LIN9, LINC03042, LINGO1, LITAF, LIX1, LMBR1L, LMF1, LMO3, LMO7, LMOD3, LNPEP, LONP1, LONRF1, LORICRIN, LOXL2, LPAR3, LPL, LRAT, LRFN3, LRFN5, LRIT3,
LRP10, LRP4, LRR1, LRRC1, LRRC14, LRRC15, LRRC37A3, LRRC43, LRRC49, LRRC71, LRRFIP2, LRRK1, LRSAM1, LSM14A, LTB, LTBR, LTN1, LURAP1, LURAP1L, LUZP1, LY6K, LYLDT1, LYPD1, LYPD5, LYPD8,
LYVE1, LZTR1, M1AP, MAB21L1, MACF1, MACROH2A2, MAD1L1, MAGEA11, MAGED2, MAGEF1, MAGI2, MAGI3, MAML3, MAN2A1, MAN2A2, MANEAL, MANSC4, MAP1LC3B, MAP1S, MAP3K1, MAP3K11, MAP3K13, MAP3K15, MAP3K19, MAP3K20,
MAP3K8, MAP4K5, MAP7, MAPDA, MAPKAP1, MAPT, MARCHF10, MARCHF3, MARCHF4, MARCKS, MARK1, MARS1, MARVELD3, MASP1, MAST1, MAST4, MATCAP2, MATN2, MB, MBD5, MBP, MCC, MCCC1, MCF2L, MCIDAS,
MCOLN3, MCTP1, MDGA1, MECOM, MED11, MED12L, MED15, MED18, MED19, MED24, MED26, MED6, MEGF10, MEGF11, MEGF8, MEIKIN, MEIOB, MEOX1, MET, METTL24, METTL2A, METTL4, METTL5, MFAP3L, MFAP5,
MFNG, MFRP, MFSD2A, MFSD6, MGAT1, MGAT4A, MGAT5B, MIA3, MICU3, MIDEAS, MIER3, MIP, MIR1915HG, MIR9-1HG, MKLN1, MKRN1, MLF1, MLKL, MLYCD, MMP11, MMP28, MN1, MNX1, MOB3C, MOG,
MORN3, MPND, MPP2, MPPE1, MPPED2, MPZL1, MPZL2, MRC1, MRC2, MRFAP1, MRI1, MRPL16, MRPL27, MRPL32, MRPL34, MRPL43, MRPL51, MRPL57, MRPS16, MSC, MSGN1, MSH2, MSI1, MSRB2, MSRB3,
MSX1, MSX2, MT-CYB, MT-ND1, MT-ND2, MT-ND4, MT-ND4L, MT-ND5, MT-ND6, MT1A, MT1E, MT1HL1, MT1M, MT2A, MTCH1, MTCH2, MTERF4, MTF2, MTFR1, MTMR6, MTR, MTRES1, MTRNR2L10, MTUS2, MVB12B,
MVP, MX1, MX2, MXRA8, MYBPC1, MYCBPAP, MYH11, MYH14, MYH9, MYL12A, MYL2, MYL3, MYO10, MYO15A, MYO1E, MYO3B, MYOF, MYOM1, MYOM2, MYOZ3, MYRFL, MYT1, NAALAD2, NADK2, NAGK,
NAPB, NARS2, NASP, NAT10, NAT16, NAV2, NAXE, NBEA, NBEAL1, NBL1, NCAM1, NCAPD2, NCBP3, NDEL1, NDNF, NDP, NDRG4, NDST1, NDST4, NDUFA12, NDUFA3, NDUFB2, NDUFS7, NEB, NECAB2,
NECTIN1, NECTIN3, NEDD4L, NEDD8, NEDD8-MDP1, NEDD9, NEFL, NEIL1, NEK11, NEK3, NELFE, NEO1, NEU1, NEURL3, NEURL4, NEUROG2, NEXN, NF1, NFASC, NFE2L1, NFE2L2, NFIA, NFIB, NFIL3, NFKB2,
NFKBIL1, NFRKB, NGEF, NHEJ1, NHLH2, NHSL1, NICN1, NID2, NIN, NKD2, NKIRAS1, NKX2-1, NKX2-2, NKX2-4, NKX2-6, NKX3-2, NLRC5, NLRP12, NLRP4, NME4, NMRAL1, NMRK2, NOA1, NOL4, NOP10,
NOP58, NOS1AP, NOS2, NOVA1, NOX5, NPAS2, NPHP1, NPHS1, NPLOC4, NPM2, NPNT, NPR1, NPRL2, NPRL3, NPTX1, NR1H2, NR2E1, NR2F1, NR2F2, NR3C2, NR5A1, NR5A2, NR6A1, NRBP1, NRCAM,
NRF1, NRG2, NRG4, NRN1, NRP2, NRXN2, NSA2, NSD3, NSL1, NSMAF, NT5C, NT5C1A, NTN4, NUAK2, NUB1, NUBPL, NUCB2, NUDCD3, NUDT6, NUFIP1, NUMB, NUP214, NUP58, NUP93, NUTM1,
NWD1, NXN, NXNL1, NXPH4, NXT2, OAS3, OASL, OBI1, OBP2B, OBSL1, OCC1, OCIAD1, OCLN, ODAD2, OGA, OGDH, OLFM1, OLFML2B, OLIG3, OLR1, OMG, OOSP2, OPN5, OR10P1, OR11A1,
OR11L1, OR2J2, OR4D2, OR4F15, OR52A1, OR52J3, OR5AK2, OR7C1, ORC4, ORC5, OSBP2, OSBPL10, OSBPL1A, OSCAR, OSCP1, OSGEP, OSGEPL1, OSR1, OSR2, OSTM1, OTP, OTUD7A, OTULINL, OTX1, OTX2,
OVOL2, OXCT1, OXLD1, OXR1, OXTR, P2RX6, P2RX7, P3H4, P4HA2, P4HB, PACC1, PACRG, PADI2, PAFAH1B2, PAK1, PAK4, PAK6, PAM, PANK2, PAPLN, PARP10, PARP11, PARP8, PAX1, PAX2,
PAX6, PAX7, PAX9, PBLD, PBX1, PBX3, PCBP2, PCDHGA11, PCDHGA7, PCDHGC4, PCED1B, PCK1, PCM1, PCNX3, PCOLCE2, PCSK6, PCYOX1, PDCD10, PDCD2L, PDE1C, PDE3B, PDE4B, PDE6D, PDE9A, PDGFRA,
PDIA6, PDK2, PDK3, PDLIM1, PDPN, PDRG1, PDX1, PDZD2, PDZD7, PDZD9, PDZK1, PEAK1, PELO, PERM1, PEX11B, PFN2, PGA5, PGAP4, PGBD3, PGCKA1, PGM2L1, PGM5, PGPEP1L, PGR, PGRMC1,
PHACTR1, PHACTR3, PHC2, PHF10, PHF12, PHF19, PHF20, PHF21A, PHF21B, PHF24, PHGDH, PHIP, PHKB, PHLDB1, PHLDB2, PHLPP2, PHOX2B, PI4KA, PI4KB, PIANP, PIAS3, PIEZO1, PIEZO2, PIGA, PIGK,
PIH1D1, PIK3C2B, PIK3CD, PIK3R1, PIKFYVE, PIMREG, PIN4, PIP4K2A, PIP4K2C, PIPOX, PISD, PITPNC1, PITX1, PITX2, PIWIL2, PKD1L2, PKD1L3, PKD2L1, PKIB, PKIG, PKNOX1, PKP1, PKP2, PLA2G1B, PLA2G2C,
PLA2G4C, PLA2G4D, PLA2G5, PLAC9, PLAGL1, PLAUR, PLCG2, PLCH2, PLEC, PLEKHA6, PLEKHA7, PLEKHB1, PLEKHG1, PLEKHG3, PLEKHG4B, PLEKHG5, PLEKHG7, PLEKHO1, PLG, PLPP1, PLXDC1, PLXDC2, PLXNA2, PLXNC1, PM20D2,
PMEPA1, PMPCB, PMVK, PNMA6F, PNMA8B, PNMA8C, PNOC, PNP, PNPLA3, PNRC2, POC1A, POC1B, PODN, PODXL, PODXL2, POGK, POGZ, POLDIP3, POLG, POLN, POLR1A, POLR2B, POLR2E, POLR2H, POLR3C,
POLR3F, POM121, POM121C, POU2AF2, POU2F1, POU2F2, POU2F3, POU3F3, POU4F1, POU6F2, PPARD, PPARG, PPFIA1, PPFIA3, PPFIBP1, PPFIBP2, PPL, PPM1F, PPM1H, PPM1L, PPME1, PPP1R12B, PPP1R12C, PPP1R13B, PPP1R14D,
PPP1R1A, PPP1R21, PPP1R36, PPP1R3B, PPP1R42, PPP2CA, PPP2R1A, PPP2R2B, PPP2R2C, PPP2R5C, PPP4R4, PPP6R2, PRAC1, PRAC2, PRDM13, PRDM14, PRDM2, PRDM5, PRDM7, PRDX1, PRELID3A, PREP, PRICKLE1, PRKAG2, PRKAR2B,
PRKCE, PRKCG, PRKCH, PRKCZ, PROM1, PROX1, PROX2, PRPF18, PRR14, PRR15L, PRR5L, PRR7, PRRG1, PRRT4, PRSS22, PRSS3, PRSS42P, PRTG, PRXL2A, PSMA2, PSMA4, PSMB6, PSMB9, PSMG4, PSTPIP2,
PTCD3, PTER, PTGER2, PTGER4, PTGES3, PTGS2, PTH1R, PTK7, PTMA, PTP4A2, PTPA, PTPN11, PTPN13, PTPN14, PTPN21, PTPRD, PTPRM, PTPRU, PTTG1, PTTG1IP, PUM1, PURA, PXDC1, PYDC1, PYGO1,
QRFP, QSOX2, R3HCC1, RAB11FIP4, RAB11FIP5, RAB15, RAB26, RAB31, RAB3B, RAB3C, RAB42, RAB9B, RABEP2, RAD50, RADX, RAET1E, RAET1L, RAF1, RALGPS1, RANBP1, RANBP2, RANBP3L, RAPGEF4, RAPH1, RASGRF1,
RASGRP3, RASSF2, RASSF4, RASSF8, RBBP4, RBBP5, RBBP6, RBCK1, RBFOX1, RBFOX3, RBIS, RBM20, RBM23, RBM27, RBM28, RBM5, RBMS2, RBP4, RBPMS, RBSN, RCAN1, RCAN3, RCC1, RCC1L, RCN1,
RDH8, REPIN1, RERE, REST, REXO2, RFFL, RFPL1, RFTN1, RFTN2, RFX1, RGL3, RGMA, RGN, RGS12, RGS17, RGS22, RHBDF2, RHBDL3, RHOBTB1, RIGI, RIIAD1, RIMKLB, RIPOR2, RIPOR3, RIT1,
RLBP1, RLF, RMDN2, RMDN3, RNASE8, RND1, RNF115, RNF125, RNF133, RNF17, RNF180, RNF183, RNF187, RNF19B, RNF2, RNF20, RNF207, RNF212, RNF213, RNF220, RNF5, RNF8, RNH1, ROBO2, ROBO3,
ROBO4, ROCK1, ROPN1L, RORA, RORC, RPA2, RPA3, RPL11, RPL12, RPL17, RPL17-C18orf32, RPL22L1, RPL23, RPL23A, RPL31, RPLP0, RPS10, RPS10-NUDT3, RPS18, RPS26, RPS29, RPS3A, RPS6KA2, RPS7, RRAD,
RRAS2, RRN3, RRP15, RSPH3, RSPO2, RSRC1, RSRC2, RSRP1, RTKN2, RTL10, RTN4R, RUFY3, RUNX2, RUNX3, RUSC2, RUVBL1, RYR3, S100A10, S100A4, S100P, S1PR1, SAA4, SACM1L, SAG, SALL2,
SAMD11, SAMD9, SAMTOR, SAP30L, SAR1B, SASH1, SBF2, SBSPON, SC5D, SCAPER, SCARA5, SCARF2, SCD5, SCG5, SCGB1D4, SCGB2A1, SCIN, SCMH1, SCML4, SCN2B, SCN4B, SCN5A, SCN8A, SCP2, SCTR,
SCUBE2, SDC2, SDHAF3, SEC13, SEC22B, SECISBP2L, SEH1L, SEL1L2, SELENOH, SEMA3A, SEMA3C, SEMA5A, SEMA5B, SEMG2, SENP2, SEPTIN11, SEPTIN3, SEPTIN4, SEPTIN9, SERF2, SERGEF, SERINC1, SERINC2, SERP1, SERPINE1,
SERPINE3, SERPING1, SERPINI1, SERTAD3, SESTD1, SETD7, SEZ6L2, SF3A3, SF3B3, SFMBT2, SFPQ, SFRP2, SFTA2, SFTPC, SFXN1, SGK1, SGMS1, SGPP1, SGTB, SH2B2, SH2D5, SH3BGRL2, SH3GLB1, SH3RF1, SH3RF2,
SHANK2, SHC1, SHC4, SHCBP1L, SHD, SHE, SHF, SHH, SHISAL2B, SHOX2, SHQ1, SIAH2, SIAH3, SIDT1, SIGLECL1, SIM1, SIN3A, SINHCAF, SIRPG, SIX1, SIX5, SIX6, SKAP2, SKIC2, SKIDA1,
SKOR2, SLAIN1, SLC10A7, SLC12A4, SLC12A8, SLC13A2, SLC13A4, SLC14A1, SLC15A3, SLC16A10, SLC17A2, SLC17A6, SLC17A8, SLC17A9, SLC1A3, SLC22A14, SLC22A15, SLC22A16, SLC22A23, SLC22A5, SLC22A7, SLC22A8, SLC25A3, SLC25A36, SLC25A42,
SLC26A3, SLC26A4, SLC26A5, SLC29A4, SLC2A14, SLC2A6, SLC30A3, SLC32A1, SLC35A5, SLC35B2, SLC35D1, SLC35G1, SLC37A1, SLC38A1, SLC38A3, SLC38A7, SLC38A8, SLC38A9, SLC39A11, SLC39A14, SLC39A8, SLC43A3, SLC4A10, SLC4A1AP, SLC4A8,
SLC52A1, SLC5A10, SLC60A2, SLC6A12, SLC6A13, SLC7A6, SLC7A9, SLC8B1, SLC9A6, SLC9A7, SLC9B2, SLC9C2, SLCO6A1, SLFN11, SLFN12, SLFN12L, SLFN13, SLITRK3, SMAD1, SMAD3, SMAD7, SMARCA1, SMARCA2, SMARCB1, SMARCD3,
SMCO1, SMCO4, SMG6, SMIM10L2A, SMIM10L2B, SMIM12, SMIM14, SMIM30, SMIM43, SMU1, SMUG1, SMYD4, SNAP29, SNAP91, SNCA, SNCB, SNED1, SNRPE, SNX17, SNX25, SORBS2, SOSTDC1, SOWAHA, SOX13, SOX17,
SOX21, SOX5, SOX6, SP2, SP3, SP6, SP8, SPAG1, SPAG6, SPATA13, SPATA22, SPATA24, SPATA31F3, SPATA7, SPATS2, SPECC1, SPI1, SPINK4, SPINK7, SPNS1, SPNS3, SPOCD1, SPON1, SPOP, SPPL3,
SPRED3, SPRR2E, SPRY1, SPSB1, SPTAN1, SPTB, SPTBN2, SPTLC1, SRGAP3, SRPK2, SRPRB, SRRM1, SRSF10, SRSF7, SSH1, SSPN, SSR1, SSRP1, ST3GAL5, ST3GAL6, STARD13, STAU1, STC2, STEAP2, STK17A,
STK24, STK3, STK32B, STK33, STK39, STK40, STKLD1, STPG1, STRIP1, STUM, STX10, STX3, STX7, STX8, STXBP2, STXBP5L, SUB1, SULT1C2, SULT2B1, SULT6B1, SUPT7L, SUPV3L1, SURF6, SV2B, SVOPL,
SWI5, SYBU, SYCE2, SYCP1, SYF2, SYNE1, SYNGR1, SYS1, SYS1-DBNDD2, SYT17, SYT7, SYTL2, TAB2, TACC1, TACC2, TAF10, TAF12, TAF15, TAF4B, TAFA2, TAFA3, TAGLN3, TAL1, TANC2, TANGO2,
TANGO6, TARBP1, TAS2R7, TAT, TATDN3, TAX1BP1, TBC1D1, TBC1D16, TBC1D32, TBC1D4, TBC1D8, TBCD, TBL1X, TBL1XR1, TBR1, TBX1, TBX2, TBX20, TBX3, TBX5, TC2N, TCEAL1, TCEAL7, TCEAL8, TCF12,
TCF15, TCF7L2, TCL1A, TDRD10, TDRD12, TDRD9, TECPR2, TEKT1, TEKT5, TENM3, TEX14, TEX38, TFAP2A, TFB1M, TFDP1, TFIP11, TFPI2, TGFBR3, TGM7, TGOLN2, TGS1, THBS2, THBS4, TIA1, TIAM1,
TIAM2, TIE1, TIGAR, TIGD2, TIMELESS, TIMM21, TIMP2, TIMP3, TINAGL1, TIPIN, TJAP1, TJP1, TK2, TLCD3B, TLCD5, TLK2, TLL1, TLN2, TLNRD1, TLR1, TLR3, TLX1, TLX2, TLX3, TM2D3,
TM6SF1, TMA7, TMBIM4, TMC1, TMC2, TMCC1, TMCC2, TMCC3, TMCO4, TMCO6, TMEFF2, TMEM106B, TMEM106C, TMEM114, TMEM125, TMEM130, TMEM132A, TMEM140, TMEM143, TMEM151B, TMEM168, TMEM176A, TMEM176B, TMEM184A, TMEM185A,
TMEM192, TMEM201, TMEM221, TMEM232, TMEM233, TMEM243, TMEM254, TMEM40, TMEM45A, TMEM51, TMEM52B, TMEM63C, TMEM64, TMEM68, TMEM71, TMEM86A, TMIE, TMOD1, TMPRSS11B, TMPRSS3, TNFRSF10A, TNFRSF10C, TNFRSF17, TNFRSF19, TNFRSF9,
TNIP3, TNK2, TNN, TNNI1, TNNT2, TNRC18, TNS1, TNXB, TOB1, TOGARAM2, TOMM20L, TOMM40, TOMM6, TONSL, TOP3B, TOPORS, TOR1AIP1, TOX2, TPD52, TPGS2, TPH1, TPST1, TRA2B, TRAJ32, TRAJ36,
TRAJ46, TRAJ47, TRAJ53, TRAJ54, TRAJ56, TRAJ57, TRAPPC12, TRAPPC2, TRAPPC2B, TRAPPC3L, TRAPPC6B, TRAPPC8, TRAPPC9, TREML4, TRIM2, TRIM27, TRIM28, TRIM36, TRIM39, TRIM4, TRIM45, TRIM54, TRIM67, TRIO, TRIQK,
TRPA1, TRPC3, TRPM1, TRPM8, TRPV4, TSC22D1, TSC22D2, TSEN34, TSGA10, TSPAN18, TSPAN33, TSPAN5, TSPAN8, TSSK6, TTBK1, TTBK2, TTC14, TTC39C, TTI2, TTLL12, TTLL7, TTLL8, TTLL9, TTPAL, TTYH1,
TUBA1B, TUBA1C, TUFT1, TWF1, TWNK, TXNDC12, TXNDC15, TXNDC9, TXNRD1, TXNRD2, UBB, UBE2E1, UBE2F, UBE2F-SCLY, UBE2H, UBE2Q1, UBE2Z, UBE4B, UBP1, UBR1, UBXN2A, UBXN6, UBXN8, UGT1A9, ULBP1,
ULK2, UMODL1, UNC13A, UNC5B, UNCX, URB1, UROD, USH1C, USP13, USP31, USP40, USP44, USP48, USP54, USP6NL, UST, UTS2, VARS2, VASH1, VAT1L, VAV3, VCAN, VCF2, VDAC3, VDR,
VEGFA, VEGFD, VEPH1, VEZT, VGLL2, VGLL4, VHL, VKORC1, VNN2, VPS13C, VPS41, VPS45, VPS52, VPS72, VPS8, VRTN, VSNL1, VSTM5, VSX1, VTCN1, VWA2, VWF, VXN, WASHC2A, WBP2NL,
WDFY1, WDFY2, WDFY4, WDR11, WDR59, WDR62, WDR86, WDR89, WFDC1, WFDC12, WHR1, WNK2, WNT16, WNT7A, WRAP73, WT1, WWOX, WWTR1, XG, XKR4, XKR9, XPC, XPNPEP2, XPO6, XPO7,
XPR1, XRCC5, XYLB, XYLT1, YAE1, YIF1B, YLPM1, YPEL3, YPEL5, YWHAB, YY1, ZBP1, ZBTB17, ZBTB18, ZBTB32, ZBTB35, ZBTB43, ZBTB45, ZBTB48, ZBTB7C, ZBTB8B, ZC3H12C, ZC3H13, ZC3H15, ZC3H4,
ZC3H7B, ZC3H8, ZC3HAV1, ZCCHC13, ZCCHC4, ZCWPW1, ZDBF2, ZDHHC1, ZDHHC2, ZDHHC22, ZDHHC7, ZFAND3, ZFAND4, ZFHX3, ZFHX4, ZFP64, ZFPM2, ZFYVE1, ZFYVE19, ZIC1, ZIC2, ZIC4, ZKSCAN8, ZMIZ1, ZMYM6,
ZMYND11, ZMYND15, ZNF100, ZNF112, ZNF114, ZNF14, ZNF148, ZNF177, ZNF200, ZNF225, ZNF236, ZNF280D, ZNF282, ZNF318, ZNF335, ZNF383, ZNF385D, ZNF391, ZNF404, ZNF408, ZNF41, ZNF418, ZNF423, ZNF451, ZNF488,
ZNF490, ZNF491, ZNF521, ZNF525, ZNF527, ZNF532, ZNF536, ZNF559, ZNF561, ZNF563, ZNF569, ZNF57, ZNF570, ZNF608, ZNF609, ZNF638, ZNF662, ZNF664, ZNF687, ZNF704, ZNF705A, ZNF74, ZNF773, ZNF775, ZNF79,
ZNF800, ZNF804B, ZNF843, ZNF845, ZNRF1, ZNRF3, ZP2, ZSCAN5B, ZSCAN5C, ZUP1, ZW10
